Organism: Aspergillus nidulans FGSC A4
Source: Gene Ontology annotations
Aspect: molecular function
Evidence codes: IEA electronic annotation

Genes annotated directly (2):
- ANIA_04209: enables, IEA
- ANIA_10676 (putative UDP-galactose transporter): enables, IEA

Further genes annotated to more specific terms (1):
hut1

GO term: pyrimidine nucleotide-sugar transmembrane transporter activity
Enables the transfer of a pyrimidine nucleotide-sugar from one side of a membrane to the other. Pyrimidine nucleotide-sugars are pyrimidine nucleotides in glycosidic linkage with a monosaccharide or monosaccharide derivative.
Identifier: GO:0015165
Parent terms: is a nucleotide-sugar transmembrane transporter activity
Child terms with annotated genes: UDP-galactose transmembrane transporter activity (2); UDP-glucose transmembrane transporter activity (1)
